Curated Gene Ontology annotations of one organism
Evidence codes: EXP inferred from experiment; ISS sequence or structural similarity

host cell cytoplasm (cellular component, GO:0030430)
- 053 (Chimallin): located in, EXP PMID:28813669
- 028 (Phage tubulin-like protein): located in, EXP PMID:31199917

GTPase activity (molecular function, GO:0003924)
- 028: enables, ISS

Organism: Pseudomonas phage PhiPA3
